Disease: combined oxidative phosphorylation defect type 26
Species: Homo sapiens
Database: GenCC gene-disease validity submissions
Identifier: MONDO:0014684

Genes (1):
- TRMT5 (tRNA methyltransferase 5): moderate (autosomal recessive, Ambry Genetics); strong (autosomal recessive, Labcorp Genetics (formerly Invitae)) PMID:26189817 PMID:29021354; supportive (autosomal recessive, Orphanet) PMID:26189817; strong (autosomal recessive, PanelApp Australia) PMID:26189817 PMID:29021354
